Organism: Drosophila melanogaster
Source: FlyEnrichr library GO Biological Process 2018
Set type: genes annotated to a Gene Ontology biological process

Genes (140):
alpha-Est1 CARPB CG10936 CG11638 CG11865 CG11878 CG12831 CG13110 CG13308 CG14075 CG14086 CG14442 CG15167 CG16852 CG17929 CG17930 CG18213 CG18249 CG1847 CG18480 CG2698 CG31300 CG32053 CG32054 CG3213
CG32176 CG32278 CG3330 CG3604 CG4073 CG42826 CG5516 CG5644 CG5819 CG5921 CG5934 CG5969 CG6136 CG6294 CG6553 CG6901 CG7443 CG7778 CG8520 CG9067 CG9447 CG9948 CheA29a CheA7a CheA84a
CheA86a CheB38a CheB38b CheB38c CheB74a CheB93a CheB93b Chpf cry Cyp4g15 Galphas Gr21a Gr28a Gr28b Gr2a Gr32a Gr33a Gr43a Gr57a Gr5a Gr61a Gr63a Gr64a Gr64b Gr64c
Gr64d Gr64e Gr64f Gr66a Gr68a Gr77a Gr97a Gr98a Gr98b Gr98c Gr98d Jasper kmr Lztr1 Obp19b Obp19c Obp19d Obp22a Obp28a Obp44a Obp46a Obp47a Obp47b Obp49a Obp50a
Obp50b Obp50c Obp50d Obp50e Obp51a Obp56a Obp56b Obp56c Obp56d Obp56e Obp56f Obp56g Obp56h Obp56i Obp57a Obp57b Obp57c Obp57d Obp57e Obp58b Obp58c Obp58d Obp59a Obp69a Obp83a
Obp83b Obp83g Obp8a Obp93a Obp99a Obp99b Obp99c Obp99d pain qkr58E-2 Snmp2 Srg2 stum Tmc Zmynd10

Gene list: sensory perception (GO:0007600)
